# WISP3

Organism: Homo sapiens
Source: miEAA, miRTarBase mature

microRNAs (25):
- hsa-miR-105-5p
- hsa-miR-18a-3p
- hsa-miR-1913
- hsa-miR-26b-5p
- hsa-miR-3187-3p
- hsa-miR-324-3p
- hsa-miR-335-5p
- hsa-miR-3663-5p
- hsa-miR-371a-5p
- hsa-miR-371b-5p
- hsa-miR-372-5p
- hsa-miR-373-5p
- hsa-miR-378a-5p
- hsa-miR-4435
- hsa-miR-4701-5p
- hsa-miR-4755-3p
- hsa-miR-548s
- hsa-miR-588
- hsa-miR-6131
- hsa-miR-616-5p
- hsa-miR-6790-3p
- hsa-miR-6821-3p
- hsa-miR-6843-3p
- hsa-miR-6848-3p
- hsa-miR-7853-5p
